Gene list: Inflammatory Abnormality Of The Eye
Species: Homo sapiens
Database: Enrichr library GeDiPNet 2023
Set type: genes associated with a disease
Resource: http://gedipnet.bicnirrh.res.in/

Genes (22):
CYSLTR2, PRTN3, MLX, HLA-DPA1, HLA-DPB1, FGFR3, GNAQ, CYBB, PTPN22, CYBA, ALDH3A2, HLA-B, IL12B, NCF1, GNA11, HLA-A, CTLA4, CYBC1, SF3B1, BAP1, NCF4, NCF2
